Organism: Homo sapiens
Source: MSigDB 2026.2.Hs, GO biological process

Members (16):
- CCNK (cyclin K)
- VAPB (VAMP associated protein B and C)
- ZBED1 (zinc finger BED-type containing 1)
- APOBEC3H (apolipoprotein B mRNA editing enzyme catalytic subunit 3H)
- ZC3H12A (zinc finger CCCH-type containing 12A)
- SMC6 (structural maintenance of chromosomes 6)
- LTF (lactotransferrin)
- VAPA (VAMP associated protein A)
- ZNRD2 (zinc ribbon domain containing 2)
- MIR221 (microRNA 221)
- MIR222 (microRNA 222)
- PPP1R15A (protein phosphatase 1 regulatory subunit 15A)
- SMC5 (structural maintenance of chromosomes 5)
- CCL8 (C-C motif chemokine ligand 8)
- PRKN (parkin RBR E3 ubiquitin protein ligase)
- EIF2AK4 (eukaryotic translation initiation factor 2 alpha kinase 4)

Gene set: GOBP_HOST_MEDIATED_SUPPRESSION_OF_VIRAL_GENOME_REPLICATION
host-mediated suppression of viral genome replication
Exact source: GO:0044828
